Organism: Homo sapiens
Source: ChEA3 tissue library, pancreas
Content: genes co-expressed with the factor in samples of this tissue

Co-expressed genes (300):
FAM197Y1P, ELOA3DP, AC007322.3, TTI2, SAMD13, BLTP3A, TSPY2, MAS1LP1, NUGGC, ADCY9, CTC1, RP11-52B19.8, MICA, TSPY1, HDGFL1, BCAR1P1, AC010141.1, FLYWCH1P1, KRTAP10-5, TAAR4P, OSBPL10, KRTAP10-8, AC118758.1, TMEM107, RP5-862K6.4,
CDC5L, ASB10, TRO, FAM197Y4, KRTAP10-9, RP11-368M16.10, ADAM6, FAM231A, DUX4L4, FCGR2A, PLLP, ACOX1, RP11-419C19.1, RP11-285M22.2, TAF1D, REXO1L8P, NDUFB1, RP11-81M19.1, NPAP1P6, EVX2, EIF4A2, LNX2, FAM90A7, RP6-149D17.1, H4C16,
NKAIN1P1, RP11-74K11.1, VPREB1, RP11-536C10.14, PTCH2, AC010141.6, ESRRAP2, GDF2, UBQLN4P2, ELK1P1, MAPK9, AC103564.6, OR4K3, FAM166AP10, SACK1A, GLRX5, ARAFP2, FAM8A2P, SNHG33, AC079355.1, RP5-1128N12.2, GSG1L, RP11-554D14.1, ST8SIA1, PRSS3P2,
AC007967.2, AC009947.2, SPPL2C, TBPL2, PAIP2B, CSKMT, VENTXP5, AC114783.1, CSPG4P3Y, MAS1LP2, OR1I1, S1PR3, PGM3, PRM2, CDY20P, RP11-19P22.7, EIF2AK3, NPAP1P7, OR4X1, CELA2B, CICP19, SLC33A1, CICP1, GARIN3, PRAMEF30P,
OR5I1, FEM1A, GPR139, GAS2L1P1, RP11-419L9.1, OR2T6, RP11-810K23.6, CADPS2, CSHL1, CTD-2302A16.2, FEM1AP2, SLC39A9, ZNF354B, NBAS, B3GALNT2, SKOR2, TMCC1P1, DMRTB1, KRTAP10-4, OR4D11, OPN1LW, RETREG3, DUX4L33, SNX33P1, OR4M1,
FAM90A12, RP11-15B24.3, RP11-775L16.1, RP11-823P9.3, SSR3, LRIT1, ZNF28, FOCAD, OR4S1, RIMS1, NANOS2, CICP26, MIB1, TOR1AIP2, CICP20, CKBP1, KRTAP2-1, OR1S2, SLC1A4, ZNF844, PRR30, MAGT1, GRAMD4P1, OR8B8, SPAG11A,
REXO1L3P, MYOD1, POM121L12, LA16C-60G3.7, BIN2P2, SOX14, ZNF468, CCT8L1P, PRSS3P5, USP17L11, WDR74, SAPCD2P1, CTB-25J19.1, PPP1R26P3, CICP4, SEL1L, KRT84, RP11-766F14.2, KLF18, OR4D9, RP11-313I2.5, SAPCD2P2, CPB1, OR4C48P, GPR31,
OR2T5, TSPY9, RP11-260A9.1, FAM90A10, OR2T3, ARGFXP1, SMU1, MAGED4, FAM90A13, PPEF2, OR2T7, PRKACG, GU182352.1, ATL3, RP11-483E23.4, LRRC30, ZNF329, RP11-613E4.5, SPCS3, NDUFB8P1, AKR7A3, CAND1, OR10D5P, TTTY25P, AC005034.2,
OR2B4P, SEC23B, H4C2, DOCK1, NCR2, SERPINI2, HYOU1, MRPL42, EEF1A1P7, MFRP, RP11-56P9.10, COPB1, ZNF252P, MS4A4E, FAM197Y8, SND1, FAM90A17, CNN2P7, ELOA2, REG3G, PAFAH1B2, CACUL1, OR2J2, NPAP1P4, LIN7C,
LRRC3B, AC007322.1, FREM3, GAPDHP53, SAPCD2P4, AC007322.7, RP11-162O12.1, SRP54, APPBP2, GRAMD4P2, ZZZ3, TMEM184C, WDR31, LEMD3, SPATA31D4, HEATR5A, LPAL2, CYP51A1, DNAJC3, AC006335.6, ZNF229, SLC20A1P2, VSX2, DUX4L46, MCFD2,
DNAJB8, SARDH, RP11-546B8.6, OR10J9P, RP11-395C17.1, CABP2, CLPB, PLCG2, SLC9D1, RP11-419C19.3, LELP1, TSPY20P, DACT3, VPS50, AC144838.3, SLC35A5, CICP9, EPB41L5, OR13C7, ZNF33B, RP11-93K22.7, RP11-583F24.4, UBR1, OR2M3, FGL1,
EPB41L4B, VENTXP7, HRNR, CTD-2593A12.3, RP11-107P7.6, SLC7A15P, WBP1LP1, E2F3P2, CH507-145C22.2, TLR12P, STARD7, H1-4, TPRX2, NAPG, PPIP5K2, COPG1, OR5D13, DUX4L16, SPMIP7, RP11-793H4.1, DNAJC10, CELA2A, XPNPEP1, POMK, LORICRIN

Transcription factor: ZBED9 (SCAN domain containing 3)
